Cell type: Alveolar epithelial cell Type 2, Undefined
Species: Homo sapiens
Database: CellMarker 2.0
Papers: An airway organoid-based screen identifies a role for the HIF1α-glycolysis axis in SARS-CoV-2 infection. Cell reports 2021 (PMID 34731648)
Tissue: Undefined
Condition: normal

Marker genes (3):
- NAPSA (napsin A aspartic peptidase): experiment (PMID 34731648)
- SFTPC (surfactant protein C): experiment (PMID 34731648)
- SFTPD (surfactant protein D): experiment (PMID 34731648)
